Organism: Homo sapiens
Source: Alliance of Genome Resources disease annotations
Evidence codes: IEA electronic annotation

Associated genes (1):
- ADRB2 (adrenoceptor beta 2): marker via orthology, IEA based on Adrb2 (Rno)

Further genes annotated to more specific terms (18):
- AIFM1 (apoptosis inducing factor mitochondria associated 1)
- ARTN (artemin)
- BDNF (brain derived neurotrophic factor)
- CAV1 (caveolin 1)
- CDKN1A (cyclin dependent kinase inhibitor 1A)
- CRP (C-reactive protein)
- CYP2E1 (cytochrome P450 family 2 subfamily E member 1)
- DSCAML1 (DS cell adhesion molecule like 1)
- ERCC2 (ERCC excision repair 2, TFIIH core complex helicase subunit)
- FDXR (ferredoxin reductase)
- FGFR1 (fibroblast growth factor receptor 1)
- GDNF (glial cell derived neurotrophic factor)
- IGF1 (insulin like growth factor 1)
- IGFBP3 (insulin like growth factor binding protein 3)
- NF2 (NF2, moesin-ezrin-radixin like (MERLIN) tumor suppressor)
- SMARCB1 (SWI/SNF related BAF chromatin remodeling complex subunit B1)
- TGFBI (transforming growth factor beta induced)
- VEGFA (vascular endothelial growth factor A)

Disease: vestibulocochlear nerve disease
Pathological processes of the VESTIBULOCOCHLEAR NERVE, including the branches of COCHLEAR NERVE and VESTIBULAR NERVE. Common examples are VESTIBULAR NEURITIS, cochlear neuritis, and ACOUSTIC NEUROMA. Clinical signs are varying degree of HEARING LOSS; VERTIGO; and TINNITUS.
Identifier: DOID:12657
Synonyms: acoustic nerve disease; Acoustic Nerve Disorder; Acoustic Nerve Disorders; Cochlear Nerve Disease; Cochlear Nerve Diseases; Cochlear Nerve Disorder
Parent terms: is a retrocochlear disease; is a cranial nerve disease
Child terms with annotated genes: Cogan syndrome (2); auditory neuropathy and optic atrophy (1); X-linked deafness 5 (1); vestibular neuronitis (1); acoustic neuroma (13)
